# MP_CORNEA_OPACITY

Organism: Mus musculus
Source: MSigDB 2026.2.Mm, Mammalian Phenotype Ontology

complete or partial clouding of the cornea

Members (159):
Dsc2, Alkal2, Slx4, Barx2, Tenm4, Slc4a11, Tgfa, Asxl1, Gabra2, Fancf, Stk35, Vwa5a, Cisd2, Neurod2, Myo10, Stra6l, Zbtb16, Ing5, Rnf19b, Limk2, Slc26a9, Ehf, Slc4a4, Grip1, Psmg1,
Foxo3, Nup62cl, Gmppa, Kctd1, Pax6, Esyt1, Rad54l, Eef1d, Fkrp, Scamp2, Tcf23, Aspa, Setd6, Ahsg, Sh3pxd2b, Col4a1, Muc5ac, Ehmt1, Rgs2, Rxra, Inhbb, Krt34, Fkbp5, Awat2, Pkhd1,
Pfn1, Fgf20, Xpa, Camsap3, Ikzf2, Amotl2, Serpinb9, Stat4, Lama4, Cbl, Fgf10, Klhdc2, Elmo3, Apoe, Bcar3, Trim39, Fmod, Epb41l1, Spns2, Rfxap, Hip1, Adcyap1, Jag1, Lum, Eda,
Adam17, Map3k1, Zdhhc23, Eif3f, Ercc2, Pld4, Cdc14b, Ctsl, Agap1, Bmp4, Hbs1l, Trim2, Atp8b1, Ric8b, Edaradd, U2af1, Prmt3, Rnf168, Lhfpl2, Fsd2, Ints15, Gja1, Rab19, Ceacam16, Egfr,
Fam20a, Chst5, Lgr4, Tgfbi, Ntrk1, Htra2, Sprr1a, Ppp1r13l, Cdc42, Acsl5, Cstb, Klhl20, Msx2, Pcsk6, Dsc1, Bri3, Krt80, Clec5a, Phgdh, Gpc4, Cidea, Gsdma3, Fign, Lmx1b, Ppip5k2,
Topors, Rarb, Ctsd, Trim33, Pxdn, Sgsh, Ptma, Slc30a4, Pcdh18, Itpr3, Aurka, Elk4, Nadsyn1, Spry4, Tcf7l1, Ace2, Tnfrsf11b, Nmral1, Gje1, Foxe3, Tmco1, Col5a2, Mcph1, Thpo, Pitx2,
Ngp, Shroom4, Ccdc178, Galnt9, Efna5, Fbn2, Kat14, Chsy1, Id3

Exact source: MP:0001314
